Drug targets in DrugBank (Homo sapiens), target genes, then the drug

PTGDR, TBXA2R, PTGFR, PTGER1, PTGER3: Cloprostenol
PTGDR, TBXA2R, PTGFR, PTGER2, PTGDR2, PTGER4, PTGER1, PTGER3: Dinoprost
PTGDR, TBXA2R, PTGFR, PTGER2, PTGDR2, HMGCR, PTGIR: Laropiprant
PTGDR, CYSLTR1, CYSLTR2, FPR1, HSP90AA1: Nedocromil
PTGDR, PTGFR, PTGER2, AKR1C3, PTGDR2, PTGER4, PTGER1, PTGER3: Prostaglandin D2
PTGDR, PTGDR2: Setipiprant
PTGDR, PTGDR2: Vidupiprant
PTGDR2: ARRY-502
PTGDR2: AZD-1981
PTGDR2: BI-671800
PTGDR2: Fevipiprant
PTGDR2: OC-459
PTGDR2: QAV-680
PTGDR2, PTGS2, PTGS1: Zomepirac
PTGER1: Ecraprost
PTGER2: Evatanepag
PTGER2, PTGER3: Gemeprost
PTGER2, PTGER4, PTGER1, PTGER3: Limaprost
PTGER2, PTGER4, PTGER1, PTGIR, PTGER3: Misoprostol
PTGER2, PTS, IMPDH1, IMPDH2: Mycophenolate mofetil
PTGER2, PTGER1: Omidenepag isopropyl
PTGER2: PF-04418948
PTGER2: Taprenepag
PTGER4, PTGER3: Castor oil
PTGER4: Grapiprant
PTGER4, PTGER1: Rivenprost
PTGES: Crisdesalazine
PTGFR, PTGER1, PTGER3: Bimatoprost
PTGFR, PTGER1: Carboprost tromethamine
PTGFR, PTGIR: Dinoprost tromethamine
PTGFR, PTGER2, PTGDR2, PTGER4, PTGER1, PTGER3: Dinoprostone
PTGFR: Latanoprost
PTGFR: Latanoprostene bunod
PTGFR: Tafluprost
PTGFR: Travoprost
PTGIR: Beraprost
PTGIR: Esuberaprost
PTGIR: Ralinepag
PTGIR: Selexipag
PTGIS: (5Z)-7-{(1R,4S,5R,6R)-6-[(1E)-1-Octen-1-yl]-2,3-diazabicyclo[2.2.1]hept-2-en-5-yl}-5-heptenoic acid
